Organism: Danio rerio
Source: Gene Ontology annotations
Aspect: molecular function
Evidence codes: IBA biological aspect of ancestor; IEA electronic annotation; ISS sequence or structural similarity

Genes annotated directly (1):
- amdhd2 (amidohydrolase domain containing 2): enables, IEA; ISS; IBA

GO term: N-acetylglucosamine-6-phosphate deacetylase activity
Catalysis of the reaction: H2O + N-acetyl-D-glucosamine 6-phosphate = acetate + D-glucosamine 6-phosphate.
Identifier: GO:0008448
Parent terms: is a hydrolase activity, acting on carbon-nitrogen (but not peptide) bonds, in linear amides; is a deacetylase activity
